CORTODOXONE
Homo sapiens, Probes & Drugs

Targets (9):
- BLM (BLM RecQ like helicase): biochemical pActivity 8.55
- CHRM1 (cholinergic receptor muscarinic 1): biochemical pActivity 5.25
- CYP3A4 (cytochrome P450 family 3 subfamily A member 4): biochemical pActivity 7.6
- FFP: biochemical pActivity 5.0
- HSD17B10 (hydroxysteroid 17-beta dehydrogenase 10): biochemical pActivity 4.6
- LMNA (lamin A/C): biochemical pActivity 6.75
- PMP22 (peripheral myelin protein 22): biochemical pActivity 4.02
- SERPINA6 (serpin family A member 6): biochemical pActivity 7.88
- SHBG (sex hormone binding globulin): biochemical pActivity 7.44
